Regulator: Lhx4 (LIM homeobox protein 4)
Species: Mus musculus
Database: RegNetwork

Targets (3):
Isl2, Ldb1, Ldb2
